Organism: Homo sapiens
Source: Harmonizome dataset HMDB Metabolites of Enzymes
Set type: metabolite
Association: protein-metabolite associations by manual literature curation
Measurement: association by literature curation

Genes (34):
- P4HB (prolyl 4-hydroxylase subunit beta)
- PNPLA3 (patatin like domain 3, 1-acylglycerol-3-phosphate O-acyltransferase)
- MTTP (microsomal triglyceride transfer protein)
- MOGAT1 (monoacylglycerol O-acyltransferase 1)
- DGAT2 (diacylglycerol O-acyltransferase 2)
- LIPE (lipase E, hormone sensitive type)
- CETP (cholesteryl ester transfer protein)
- APOA5 (apolipoprotein A5)
- SLC27A1 (solute carrier family 27 member 1)
- LPL (lipoprotein lipase)
- CPT1B (carnitine palmitoyltransferase 1B)
- PNLIPRP2 (pancreatic lipase related protein 2 (gene/pseudogene))
- MOGAT2 (monoacylglycerol O-acyltransferase 2)
- APOC3 (apolipoprotein C3)
- DGAT1 (diacylglycerol O-acyltransferase 1)
- MGLL (monoglyceride lipase)
- CEL (carboxyl ester lipase)
- LIPG (lipase G, endothelial type)
- APOB (apolipoprotein B)
- CD36 (CD36 molecule (CD36 blood group))
- APOA4 (apolipoprotein A4)
- LIPA (lipase A, lysosomal acid type)
- LIPC (lipase C, hepatic type)
- CES1 (carboxylesterase 1)
- CPT2 (carnitine palmitoyltransferase 2)
- PLB1 (phospholipase B1)
- CPT1A (carnitine palmitoyltransferase 1A)
- PNLIPRP1 (pancreatic lipase related protein 1)
- LIPF (lipase F, gastric type)
- PNLIP (pancreatic lipase)
- PNPLA4 (patatin like domain 4, phospholipase and triacylglycerol lipase)
- APOA1 (apolipoprotein A1)
- APOE (apolipoprotein E)
- MOGAT3 (monoacylglycerol O-acyltransferase 3)

Gene set: TG(14:0/16:1(9Z)/20:2n6)
Link: http://www.hmdb.ca/metabolites/HMDB42318
